Organism: Escherichia coli K-12 MG1655
Source: iModulonDB, dataset precise278
Method: independent component analysis of an RNA expression compendium
Expression variance explained: 0.06%

Member genes:
- glsA (b0485): glutaminase 1 [Amino acid transport and metabolism]
- gadC (b1492): L-glutamate:4-aminobutyrate antiporter [Amino acid transport and metabolism]
- gadB (b1493): glutamate decarboxylase B [Amino acid transport and metabolism]
- yhiM (b3491): inner membrane protein with a role in acid resistance [Function unknown]
- slp (b3506): starvation lipoprotein [Cell wall/membrane/envelope biogenesis]
- dctR (b3507): putative DNA-binding transcriptional regulator DctR [Transcription]
- yhiD (b3508): inner membrane protein YhiD [Function unknown]
- hdeB (b3509): periplasmic acid stress chaperone [Cell wall/membrane/envelope biogenesis]
- hdeA (b3510): HdeA monomer, chaperone active form [Cell wall/membrane/envelope biogenesis]
- hdeD (b3511): acid-resistance membrane protein [Function unknown]
- gadE (b3512): DNA-binding transcriptional activator GadE [Transcription]
- mdtE (b3513): multidrug efflux pump membrane fusion protein MdtE [Cell wall/membrane/envelope biogenesis]
- mdtF (b3514): multidrug efflux pump RND permease MdtF [Defense mechanisms]
- gadW (b3515): DNA-binding transcriptional dual regulator GadW [Transcription]
- gadA (b3517): glutamate decarboxylase A [Amino acid transport and metabolism]
- aidB (b4187): putative acyl-CoA dehydrogenase AidB [Lipid transport and metabolism]
- yjjU (b4377): putative patatin-like phospholipase YjjU [Function unknown]

iModulon: GadEWX iModulon
Regulator: GadE and GadW and GadX
Function: Acid stress response
Category: Stress Response
Overlap with the known regulon: precision 59%, recall 91%
